nephric duct formation
Gallus gallus, Gene Ontology annotations

The developmental process pertaining to the initial formation of a nephric duct. A nephric duct is a tube that drains a primitive kidney.

Identifier: GO:0072179
Parent terms: is a epithelial tube formation; part of nephric duct morphogenesis
Aspect: biological process
Evidence codes: IEA electronic annotation; IMP mutant phenotype; ISS sequence or structural similarity; NAS non-traceable author statement

Genes annotated directly (4):
- BMP4 (bone morphogenetic protein 4): involved in, IMP PMID:10021330; IEA
- GATA3 (GATA binding protein 3): involved in, ISS; IEA
- LHX1 (LIM homeobox 1): involved in, NAS PMID:12490201
- SIM1 (SIM bHLH transcription factor 1): involved in, IMP PMID:10021330
